# CCDC120

Organism: Homo sapiens
Source: Enrichr library BioPlex 2017
Set type: proteins that physically interact with the named protein or belong to its complex
Resource: http://bioplex.hms.harvard.edu/

Genes (45):
- HAUS4 (HAUS augmin like complex subunit 4)
- DCTN5 (dynactin subunit 5)
- GID4 (GID complex subunit 4 homolog)
- AMD1 (adenosylmethionine decarboxylase 1)
- PKNOX2 (PBX/knotted 1 homeobox 2)
- RANBP10 (RAN binding protein 10)
- MEIS2 (Meis homeobox 2)
- STXBP4 (syntaxin binding protein 4)
- SDCCAG8 (SHH signaling and ciliogenesis regulator SDCCAG8)
- CTU2 (cytosolic thiouridylase subunit 2)
- CEP170 (centrosomal protein 170)
- CYTH2 (cytohesin 2)
- NEFM (neurofilament medium chain)
- DCTN6 (dynactin subunit 6)
- CRTAP (cartilage associated protein)
- CYTH1 (cytohesin 1)
- INA (internexin neuronal intermediate filament protein alpha)
- PKNOX1 (PBX/knotted 1 homeobox 1)
- CYTH3 (cytohesin 3)
- MORN2 (MORN repeat containing 2)
- MOCS1 (molybdenum cofactor synthesis 1)
- MAEA (macrophage erythroblast attacher, E3 ubiquitin ligase)
- ARMC8 (armadillo repeat containing 8)
- KLHL8 (kelch like family member 8)
- MEIS1 (Meis homeobox 1)
- PPP4R3A (protein phosphatase 4 regulatory subunit 3A)
- MAPK9 (mitogen-activated protein kinase 9)
- AIP (AHR interacting HSP90 co-chaperone)
- FGFR2 (fibroblast growth factor receptor 2)
- RCBTB2 (RCC1 and BTB domain containing protein 2)
- ZMYND19 (zinc finger MYND-type containing 19)
- WDR26 (WD repeat domain 26)
- GID8 (GID complex subunit 8 homolog)
- NDUFS1 (NADH:ubiquinone oxidoreductase core subunit S1)
- MKLN1 (muskelin 1)
- PBX3 (PBX homeobox 3)
- RMND5A (required for meiotic nuclear division 5 homolog A)
- RNF138 (ring finger protein 138)
- MTFR1 (mitochondrial fission regulator 1)
- BCAT1 (branched chain amino acid transaminase 1)
- ACTR10 (actin related protein 10)
- PLCG1 (phospholipase C gamma 1)
- PPFIA1 (PPFI scaffold protein A1)
- PBX2 (PBX homeobox 2)
- PBX1 (PBX homeobox 1)
